folic acid binding
Macaca mulatta, Gene Ontology annotations

Binding to folic acid, pteroylglutamic acid. Folic acid is widely distributed as a member of the vitamin B complex and is essential for the synthesis of purine and pyrimidines.

Identifier: GO:0005542
Synonyms: folate binding; vitamin B9 binding; vitamin M binding
Parent terms: is a vitamin binding; is a carboxylic acid binding; is a modified amino acid binding; is a heterocyclic compound binding
Aspect: molecular function
Evidence codes: IBA biological aspect of ancestor; IEA electronic annotation

Genes annotated directly (1):
- SLC19A1 (solute carrier family 19 member 1): enables, IBA; IEA

Genes annotated directly: enables, IEA (5):
- FOLR1 (folate receptor alpha)
- FOLR2 (folate receptor beta)
- FTCD (formimidoyltransferase cyclodeaminase)
- FTCDNL1 (formiminotransferase cyclodeaminase N-terminal like)
- MTHFS (methenyltetrahydrofolate synthetase)
